GO term: negative regulation of prostatic bud formation
Species: Rattus norvegicus
Database: Gene Ontology annotations
Description: Any process that decreases the rate, frequency, or extent of prostatic bud formation, the morphogenetic process in which a region of the fetal urogenital sinus epithelium is specified to become the prostate, resulting in prostate bud outgrowth.
Identifier: GO:0060686
Parent terms: is a regulation of prostatic bud formation; is a negative regulation of morphogenesis of an epithelium; is a negative regulation of reproductive process
Regulates: negatively regulates prostatic bud formation
Aspect: biological process
Evidence codes: ISO sequence orthology; ISS sequence or structural similarity

Genes annotated directly (4):
- Wnt5a (Wnt family member 5A): acts upstream of or within, ISO
- Bmp4 (bone morphogenetic protein 4): acts upstream of or within, ISO
- Bmp7 (bone morphogenetic protein 7): acts upstream of or within, ISO
- Sulf1 (sulfatase 1): involved in, ISS; ISO
